Organism: Homo sapiens
Source: DisGeNET, all sources
Class: Disease or Syndrome

Score 0.1 to 0.3 (5):
- C1R (complement C1r)
- CTSC (cathepsin C)
- DSP (desmoplakin)
- FIG4 (FIG4 phosphoinositide 5-phosphatase)
- VAC14 (VAC14 component of PIKFYVE complex)

Score below 0.1, mostly text-mined (9):
- KAT2B (lysine acetyltransferase 2B)
- CHAF1A (chromatin assembly factor 1 subunit A)
- EMD (emerin)
- IL1A (interleukin 1 alpha)
- IL1B (interleukin 1 beta)
- LCT (lactase)
- MMP9 (matrix metallopeptidase 9)
- GNE (glucosamine (UDP-N-acetyl)-2-epimerase/N-acetylmannosamine kinase)
- SFRP2 (secreted frizzled related protein 2)

Disease: Gingival Recession
UMLS: C0017572
